regulation of cellular response to X-ray
Canis lupus familiaris, Gene Ontology annotations

Any process that modulates the frequency, rate or extent of cellular response to X-ray.

Identifier: GO:2000683
Synonyms: regulation of cellular response to X-ray radiation stimulus
Parent terms: is a regulation of response to stimulus; is a regulation of cellular process
Regulates: regulates cellular response to X-ray
Aspect: biological process
Evidence codes: IEA electronic annotation

Genes annotated directly (1):
- GATA3 (GATA binding protein 3): involved in, IEA
